# sh3

Organism: Homo sapiens
Source: Harmonizome dataset GeneRIF Biological Term Annotations
Set type: biological term
Association: gene-biological term associations from literature-supported statements describing functions of genes
Measurement: association by literature curation

Genes (125):
ABL1 ADAM15 AHI1 AMPH ARHGAP4 ARHGEF7 ARHGEF9 BAIAP2 BAIAP2L1 BCAR1 BCAR3 BIN1 BTK CACNA1C CBL CD2 CD28 CD2AP CDC42 CDH1 CMA1 CRK CRKL CSK CTTN
CYBA DAAM1 DLG1 DOCK1 DSP DST EGF EGFR ELMO1 EVL EZR FGFR2 FNBP1 FRK FYB1 FYN GAB3 GJA1 GPX1 GRB2 GUCY2C HCK HCLS1 HNF4A INPP5D
INSR ITGB3 ITK ITSN1 KHDRBS1 LASP1 LAT LCK MACC1 MAPK8 MIR133A1 MYO1E NCF1 NCF1C NCF2 NCK1 NCK2 NEB NEBL NOXA1 NPHP1 OSTF1 PACSIN1 PAK1 PDCD6IP
PIK3CG PIK3R2 PKD1 PLCG1 PLEC PPP1R13L PRAM1 PRMT1 PRMT2 PTCRA PTK6 PTPN22 PTPN6 RAPGEF1 RHOU RPL10 RUSC2 SH2D1A SH3D19 SH3KBP1 SHANK2 SKAP1 SLA2 SNX33 SNX9
SORBS1 SORBS2 SOS1 SPRR2A SPTA1 SPTAN1 SRC SRGAP1 SRGAP3 STAM STAM2 STAMBP STAMBPL1 TAF15 TEC TNK2 TP73 TRIP10 UBASH3A USP10 USP8 WASL XIRP1 YES1 YWHAQ
